GO term: neuron projection maintenance
Species: Canis lupus familiaris
Database: Gene Ontology annotations
Description: The organization process that preserves a neuron projection in a stable functional or structural state. A neuron projection is a prolongation or process extending from a nerve cell, e.g. an axon or dendrite.
Identifier: GO:1990535
Synonyms: neuron process maintenance; neuron protrusion maintenance; neuronal cell projection maintenance
Parent terms: is a neuron projection organization
Aspect: biological process
Evidence codes: IBA biological aspect of ancestor; IEA electronic annotation

Genes annotated directly (1):
- KIFBP (kinesin family binding protein): involved in, IBA; IEA

Genes annotated directly: involved in, IEA (7):
- ABCD1 (ATP binding cassette subfamily D member 1)
- ABCD2 (ATP binding cassette subfamily D member 2)
- DCTN1 (dynactin subunit 1)
- EPHB2 (EPH receptor B2)
- INS (insulin)
- PRNP (prion protein)
- PSEN1 (presenilin 1)
